Organism: Homo sapiens
Source: Gene Ontology annotations
Aspect: biological process
Evidence codes: IBA biological aspect of ancestor; IDA direct assay; IMP mutant phenotype; TAS traceable author statement

Genes annotated directly (3):
- CALM1 (calmodulin 1): involved in, IDA PMID:22067155
- SELENON (selenoprotein N): involved in, IMP PMID:18713863; IBA
- CAMK2D (calcium/calmodulin dependent protein kinase II delta): involved in, TAS PMID:19482609

Further genes annotated to more specific terms (1):
CALM2

GO term: regulation of ryanodine-sensitive calcium-release channel activity
Any process that modulates the activity of a ryanodine-sensitive calcium-release channel. The ryanodine-sensitive calcium-release channel catalyzes the transmembrane transfer of a calcium ion by a channel that opens when a ryanodine class ligand has been bound by the channel complex or one of its constituent parts.
Identifier: GO:0060314
Parent terms: is a regulation of transmembrane transporter activity; is a regulation of release of sequestered calcium ion into cytosol
Child terms with annotated genes: negative regulation of ryanodine-sensitive calcium-release channel activity (2)
